DLG3 (Homo sapiens): relations recorded in curated interaction databases

DLG3 interacts with ABCA1 (IntAct/HPRD) [PMID 16192269, 16192271]; ACAD8 (IntAct/BioGRID) [PMID 26496610]; ADGRL1 (HPRD) [PMID 10958799]; ANXA1 (IntAct/BioGRID) [PMID 17353931]; AP3B1 (IntAct/BioGRID) [PMID 26496610]; APC (BIND/BioGRID) [PMID 9188857, 16007220]; ARFGAP1 (BioGRID) [PMID 26344197]; ARHGAP17 (BioGRID) [PMID 33961781]; ARHGEF26 (BioGRID) [PMID 33961781]; ARL14 (BioGRID) [PMID 35844135]; ATP2B2 (BioGRID) [PMID 11274188]; ATP2B4 (BIND/BioGRID/HPRD) [PMID 11274188]; BAG3 (BioGRID) [PMID 23824909]; C11orf52 (BioGRID) [PMID 34079125]; CACNG2 (HPRD) [PMID 16637659]; CALM1 (BioGRID/HPRD) [PMID 10026200, 33961781]; CALM2 (BioGRID/HPRD) [PMID 10026200, 33961781]; CALM3 (BioGRID/HPRD) [PMID 10026200, 33961781]; CAMK2A (IntAct/BioGRID) [PMID 17353931]; CASK (IntAct/BioGRID) [PMID 32707033]; CNKSR2 (HPRD) [PMID 16637659]; CNPY2 (IntAct/BioGRID) [PMID 28514442, 33961781]; COBLL1 (IntAct/BioGRID) [PMID 26496610]; CRIPT (BioGRID/HPRD) [PMID 11937501]; CUL2 (IntAct/BioGRID) [PMID 17353931].
DLG3 interacts with CYSLTR2 (IntAct) [PMID 29144123, 30126976]; DHRS11 (IntAct/BioGRID) [PMID 32296183]; DLG1 (IntAct/BioGRID/HPRD) [PMID 12351654, 26496610, 33961781]; DLG2 (BioGRID) [PMID 33961781]; DLG4 (BioGRID/HPRD) [PMID 9808460, 10026200, 28973854]; DLGAP1 (BioGRID) [PMID 9115257, 32296183]; DLGAP2 (IntAct/BioGRID) [PMID 32296183, 33961781]; DLGAP3 (HPRD) [PMID 9115257]; DLGAP4 (BioGRID/HPRD) [PMID 9115257, 33961781]; DVL2 (BioGRID) [PMID 36398662]; EIF1AD (BioGRID) [PMID 33961781]; EIF4H (IntAct/BioGRID) [PMID 32296183]; ELAVL1 (BioGRID) [PMID 19322201]; ERBB4 (BIND/IntAct/BioGRID/HPRD) [PMID 10725395, 12175853]; ESR1 (IntAct/BioGRID) [PMID 31527615]; EXOC3 (BioGRID) [PMID 12738960]; EXOC4 (BioGRID/HPRD) [PMID 12738960]; EXOC7 (BioGRID) [PMID 12738960]; FAM163B (IntAct) [PMID 29144123, 30126976]; FRMPD4 (IntAct) [PMID 29144123, 30126976]; GDA (IntAct/BioGRID/HPRD) [PMID 10542258]; GLS2 (HPRD) [PMID 16637659]; GRIK2 (BioGRID/HPRD) [PMID 9808460, 12070168]; GRIK5 (BioGRID/HPRD) [PMID 9808460]; GRIN1 (HPRD) [PMID 10862698].
DLG3 interacts with GRIN2A (BioGRID/HPRD) [PMID 9278515, 11937501, 12070168]; GRIN2B (BioGRID/HPRD) [PMID 9278515, 11937501, 11997254, 12738960]; GRIN2C (IntAct/BioGRID/HPRD) [PMID 11937501, 29144123, 30126976]; GUCY1A2 (BioGRID/HPRD) [PMID 11572861]; H2BC10 (IntAct/BioGRID) [PMID 17353931]; H2BC4 (IntAct/BioGRID) [PMID 17353931]; H2BC6 (IntAct/BioGRID) [PMID 17353931]; H2BC7 (IntAct/BioGRID) [PMID 17353931]; H2BC8 (IntAct/BioGRID) [PMID 17353931]; HRAS (BioGRID) [PMID 30639242]; HSCB (IntAct/BioGRID) [PMID 28380382]; KCNA4 (BioGRID/HPRD) [PMID 16637659, 33961781]; KCNJ12 (BioGRID/HPRD) [PMID 15024025]; KCNJ2 (IntAct/HPRD) [PMID 16637659, 32541000]; KCNJ6 (IntAct/BioGRID) [PMID 10373412, 11087996]; KCTD2 (IntAct/BioGRID) [PMID 26496610]; KDELR1 (IntAct/BioGRID) [PMID 32296183]; KHDRBS1 (BioGRID) [PMID 22745667]; KIF1B (HPRD) [PMID 16637659]; KLHDC3 (IntAct/BioGRID) [PMID 17353931]; KRAS (BioGRID) [PMID 30639242, 34079125]; KRT31 (IntAct/BioGRID) [PMID 17353931]; KRT34 (IntAct/BioGRID) [PMID 17353931]; KRT35 (IntAct/BioGRID) [PMID 17353931]; KRT82 (IntAct/BioGRID) [PMID 17353931].
DLG3 interacts with KRT85 (IntAct/BioGRID) [PMID 17353931]; LIN7A (HPRD) [PMID 9753324]; LRP2 (BioGRID/HPRD) [PMID 12713445]; MAPK12 (HPRD) [PMID 16637659]; MRPL18 (IntAct/BioGRID) [PMID 26496610]; MRPL22 (IntAct/BioGRID) [PMID 26496610]; MRPS26 (IntAct/BioGRID) [PMID 26496610]; NBEA (BioGRID) [PMID 33961781]; NEDD4L (BioGRID) [PMID 33961781]; NET1 (IntAct) [PMID 29144123, 30126976]; NLGN1 (BioGRID) [PMID 9278515]; NLGN2 (BioGRID) [PMID 9278515]; NLGN3 (BioGRID/HPRD) [PMID 9278515]; OGT (BioGRID) [PMID 32994395]; OSBP2 (IntAct/BioGRID) [PMID 32296183]; PHLDA1 (BioGRID) [PMID 35831314]; PLEKHA2 (IntAct/BioGRID) [PMID 32296183]; PPCS (BioGRID) [PMID 35831314]; PPP1CA (IntAct/BioGRID) [PMID 19389623]; PRNP (IntAct/BioGRID) [PMID 29791485]; PTK2B (BioGRID/HPRD) [PMID 12576483]; RAC3 (BioGRID) [PMID 31871319]; RACGAP1 (IntAct/BioGRID) [PMID 26496610]; RALGAPA1 (BioGRID) [PMID 33961781]; RALGAPA2 (BioGRID) [PMID 33961781].
DLG3 interacts with RALGAPB (BioGRID) [PMID 33961781]; RB1CC1 (IntAct/BioGRID) [PMID 26496610]; RHBDL1 (IntAct/BioGRID) [PMID 26186194, 28514442, 33961781]; RHOA (BioGRID) [PMID 31871319]; RHOB (BioGRID) [PMID 34079125]; RHOG (BioGRID) [PMID 31871319]; RHOQ (BioGRID) [PMID 31871319]; RPS6KA4 (BioGRID) [PMID 26344197]; RPS8 (IntAct/BioGRID) [PMID 32296183]; S100A3 (IntAct/BioGRID) [PMID 17353931]; SCN4A (HPRD) [PMID 16637659]; SCN5A (HPRD) [PMID 16637659]; SEMA4C (BioGRID/HPRD) [PMID 11134026]; SS18L2 (IntAct/BioGRID) [PMID 26496610]; SYNGAP1 (BioGRID/HPRD) [PMID 9581761]; TARBP1 (BioGRID) [PMID 33961781]; TEAD4 (IntAct/BioGRID) [PMID 26186194, 28514442, 33961781]; VTN (IntAct/BioGRID) [PMID 32296183]; WDR91 (IntAct/BioGRID) [PMID 26496610]; ZFP91 (IntAct/BioGRID) [PMID 26496610]; ZNF232 (IntAct/BioGRID) [PMID 28514442, 33961781].
DLG3 is in a complex with LLGL1 (IntAct) [PMID 14681455, 23397623, 32411799, 32697665]; LLGL2 (IntAct) [PMID 14681455, 23397623, 32411799]; SCRIB (IntAct) [PMID 14681455, 23397623, 32411799, 32697665].